Organism: Homo sapiens
Source: Alliance of Genome Resources disease annotations
Evidence codes: IEA electronic annotation

Associated genes (1):
- FLCN (folliculin): implicated via orthology, IEA based on Flcn (Mmu)

Disease: nonpapillary renal cell carcinoma
A hereditary renal cell carcinoma that has material basis in a loss of 3p13-pter sequences.
Identifier: DOID:0050387
Parent terms: is a hereditary renal cell carcinoma
